microRNA: hsa-miR-6764-5p
Species: Homo sapiens
Database: DIANA-TarBase v9

Targets supported by HITS-CLIP (369):
AARS2, ABHD10, ABI2, ABI3BP, AC005726.1, ACER2, ACTN4, ADAMTSL1, ADAMTSL3, ADCY3, ADGRA1, AGO2, AGRN, AHCYL1, AKAP13, ALCAM, AMER2, AMPD2, AMPH, ANGEL1, ANGPTL1, ANKS1B, AP5M1, ARFGEF2, ARHGAP32,
ARHGDIA, ARHGEF11, ARHGEF17, ARMCX1, ARMH3, ARPC2, ASAH1, ASH1L, ATF7IP, ATN1, ATP1A2, ATP6V1A, BAHD1, BCL2L2, BIRC6, BLZF1, BRD2, BRD3, BTD, BUB3, C2CD2L, C6orf89, CACNA1C, CACNB1, CADM4,
CALM3, CCAR2, CCDC125, CCN3, CCNI, CCNL1, CD320, CD68, CDC40, CDK17, CELF1, CELSR2, CHD5, CHMP7, CHP1, CHPF, CLIP3, CLPB, CLSTN2, CMIP, CNNM1, CNOT3, CNTNAP1, CNTNAP5, COL4A1,
COL4A2, COLGALT2, COPS7A, COPS8, COX16, CPSF6, CRKL, CTDSPL, CXADR, CYP26B1, CYP2R1, DCTN1, DDHD1, DDR1, DDX19A, DHX36, DHX8, DMWD, DNAJA2, DOCK4, DST, DUSP8, DYNC1LI2, EDC4, EEF1B2,
EFNA1, EHD3, EIF3I, ENO2, ENPP4, ENSG00000260537, ENSG00000282034, ENSG00000283782, ENSG00000285542, ENSG00000290149, ENSG00000290315, EPDR1, EPHB6, ERBB4, ERC2, ERLEC1, ETNPPL, ETV1, EXOC4, FAM193B, FASTKD1, FAT3, FBXL15, FBXO41, FBXW7,
FKBP8, FNBP1, FNDC4, FOXJ2, FRYL, FSTL4, FURIN, FXR2, GABRG2, GAD2, GALC, GALNT17, GAMT, GATC, GATD1, GIGYF1, GNA12, GNB1, GOT2, GPNMB, GPR158, GRIN2A, GRIN2B, HECTD4, HERC1,
HHIPL1, HIVEP2, HLTF, HMGCLL1, HUWE1, IGF1R, IGFBP5, IL1RAPL1, ILRUN, IQSEC2, ITPR2, ITSN1, JAK1, JMY, JPH4, KANSL3, KARS1, KATNB1, KCNC1, KCNK10, KDM2B, KDM3B, KHDC4, KIAA0040, KIF1B,
KIF5B, KLF4, KLHDC10, LARS1, LMO7, LPIN2, LRP1, LRRC32, LRRTM3, LSM3, MAFF, MAOB, MAP1A, MAP1B, MAP2K2, MAP3K11, MAT2A, MB21D2, MBNL3, MCF2L, MFN2, MIDEAS, MIGA1, MMADHC, MMP24,
MN1, MRPL3, MTOR, MYADM, MYCBP2, MYH9, MYL6, MYO16, N4BP2L2, NAXD, NBN, NCBP1, NCDN, NCEH1, NCOA1, NCOA6, NEK4, NEXMIF, NFE2L1, NIPAL2, NOTCH2, OLFM2, OS9, OSBPL10, OTUD1,
OXCT1, PAM, PARM1, PCDH1, PCNX1, PCOLCE, PDCD4, PFKM, PHF21A, PHIP, PHKB, PKM, PLA1A, PLEKHB1, PLEKHM2, PLPPR2, PLXNA2, PNMA2, PNPLA6, POU2F1, PPM1F, PRAG1, PREX2, PRKDC, PRPF8,
PRRC2A, PRRC2B, PSMC6, PSMD2, PTPRD, PURA, R3HDM1, RAB18, RAD50, RAPGEF4, RBM15B, RCOR2, RFTN2, RGL1, RHEB, RIMS4, RMND5A, RNF114, RNF19B, RPRD2, RPS6KA5, RPS6KA6, RSKR, SALL2, SARS1,
SATB2, SCARA3, SCN2A, SCN2B, SCN3A, SDC3, SEC14L1, SENP6, SEPTIN11, SERINC3, SERPING1, SEZ6L, SHC1, SHOC2, SLC12A7, SLC26A6, SLC26A8, SLC30A1, SLC30A9, SLC35E1, SLC35F1, SLC36A1, SLC4A10, SLC4A8, SLC6A11,
SLCO4A1, SLITRK2, SMCR8, SNN, SNRPN, SNURF, SOX4, SPIN1, SPTBN1, SRCAP, SRSF8, ST8SIA2, STEAP4, STXBP5, SUCLG1, SYNJ2BP-COX16, SYNRG, TADA1, TAF4, TANC2, TAOK2, TBC1D15, TECPR1, TEF, TENT4A,
TFAM, TGFA, TGOLN2, TIMP2, TM2D1, TMED8, TMED9, TMEM109, TMEM35A, TMEM63B, TMPRSS5, TMTC4, TNRC6B, TOX3, TPD52L2, TPI1, TRIM36, TRMT1, TRPC4AP, TRPM2, TSPAN14, TTC14, UBA1, UBR5, UNC13A,
UNC5D, USP31, VPS35, VPS39, VPS4A, WDR3, WDR37, WRNIP1, XPNPEP3, YPEL4, ZBTB34, ZCCHC7, ZDHHC17, ZFP82, ZMIZ2, ZNF24, ZNF436, ZNF609, ZNF622
